# regulation of endocytosis

Organism: Macaca mulatta
Source: Gene Ontology annotations
Aspect: biological process
Evidence codes: IBA biological aspect of ancestor; IEA electronic annotation

Any process that modulates the frequency, rate or extent of endocytosis.

Genes annotated directly (4):
- OPHN1 (oligophrenin 1): involved in, IEA; IBA
- RUFY1 (RUN and FYVE domain containing 1): involved in, IEA; IBA
- SPHK1 (sphingosine kinase 1): involved in, IBA; IEA
- STON2 (stonin 2): involved in, IEA; IBA

Genes annotated directly: involved in, IEA (15):
ABL2, ABL1, PTPN1, RIT2, CD22, ARAP1, BIN1, HIP1, GTF2A1L, SYT7, PICALM, SGSM3, HIP1R, CDH13, LRP1

Genes annotated directly: involved in, IBA (6):
ARFGAP1, PACSIN1, PACSIN3, RAB14, RAB4A, RAB4B

Further genes annotated to more specific terms (176):
STAP1, GREM1, PIP4P2, SMPD1, AHI1, SYT11, RABEP1, AZU1, CLU, ANKRD13A, A0A5F7Z9Q7, SNX33, SYK, IQSEC2, ROCK1, CD14, CALR, TGM2, DOCK2, IQSEC1, DGKQ, CLN3, CCDC32, CYBA, NUMB,
CD63, SOD1, PARK7, COLEC10, ANO6, SFTPD, IL2RB, CLIP3, TREM2, TSG101, FPR2, ARRB1, PROM2, C4B, SELE, PLCG2, TAMALIN, CD47, SFTPA1, SFRP4, ATAD1, F7H478, MAGI2, SYT17, TFR2,
CALY, CCR7, FLOT1, INSR, PICK1, SNCA, CDC42, ANKRD13B, NR1H2, IL15RA, LETMD1, MBL1, NECAB2, COLEC11, CLEC7A, GAS6, APLNR, UBQLN2, NEU3, PPT1, SDCBP, APOE, C3, ITGB3, RNF216,
PTPRC, SNAP91, DAB2, IQSEC3, MERTK, APPL1, CD5L, FGR, LRSAM1, F2RL1, HFE, TF, RAB21, LOC715912, STAT3, LRPAP1, LRRK2, HCK, NLGN1, UNC119, NOC4L, TULP1, MBL2, AHSG, APPL2,
NTF3, NRG1, VEGFA, IL2RG, FCN3, LYAR, WNT3A, VAC14, DYSF, VTN, ACTG1, PIP5K1C, BMP2K, ALLC, LOC701715, PPP3CB, APOC1, NCKAP1L, TUB, RAC1, FCGR1A, DRD4, NR1H3, NCDN, PRKACA,
SMAP1, USH1G, ANKFY1, B2M, RACK1, BICD1, LMAN2, APOA2, DGKD, EGF, MYO18A, FCGR2A, EPHA3, LOC714514, CAMK1D, ANXA2, SNX3, PCSK9, ARRB2, ANKRD13D, CD300A, SRC, LOC723314, DKK1, LDLRAP1,
PRKN, WDR54, FMR1, GSG1L, DLL1, AAK1, TBC1D5, PPP3R1, SERPINE1, ANGPT1, AXL, SIRPA, LILRB1, LOC721200, APOA1, PYCARD, CBL, RAB31, LGALS3, LOC716034, ADIPOQ, ITGAV, SUSD4, LOC712405, IL15,
VPS28

Identifier: GO:0030100
Parent terms: is a regulation of transport; is a regulation of cellular component organization
Regulates: regulates endocytosis
Child terms with annotated genes: negative regulation of endocytosis (34); positive regulation of endocytosis (111); regulation of receptor-mediated endocytosis (79); regulation of pinocytosis (10); regulation of phagocytosis (71); regulation of synaptic vesicle endocytosis (11); regulation of ubiquitin-dependent endocytosis (2); regulation of caveolin-mediated endocytosis (4)
